microRNA set: negative regulation of transposition
Species: Homo sapiens
Database: miEAA, miRPathDB GO Biological process mature

microRNAs (1):
hsa-miR-455-5p
